Gene list: Embryonal Rhabdomyosarcoma
Species: Homo sapiens
Database: Enrichr library GeDiPNet 2023
Set type: genes associated with a disease
Resource: http://gedipnet.bicnirrh.res.in/

Genes (9):
- DICER1 (dicer 1, ribonuclease III)
- BUB1B (BUB1 mitotic checkpoint serine/threonine kinase B)
- ARID1A (AT-rich interaction domain 1A)
- MYOD1 (myogenic differentiation 1)
- BCOR (BCL6 corepressor)
- YAP1 (Yes1 associated transcriptional regulator)
- SLC67A1 (solute carrier family 67 member 1)
- DMD (dystrophin)
- SETD2 (SET domain containing 2, histone lysine methyltransferase)
